GO term: kinase regulator activity
Species: Macaca mulatta
Database: Gene Ontology annotations
Description: Modulates the activity of a kinase, an enzyme which catalyzes of the transfer of a phosphate group, usually from ATP, to a substrate molecule.
Identifier: GO:0019207
Parent terms: is a enzyme regulator activity
Child terms with annotated genes: kinase activator activity (139); kinase inhibitor activity (78); protein kinase regulator activity (236); phosphatidylinositol 3-kinase regulator activity (10); 1-phosphatidylinositol-3-kinase regulator activity (5)
Aspect: molecular function
Evidence codes: IBA biological aspect of ancestor; IEA electronic annotation

Genes annotated directly (4):
- A0A1D5R4G6: enables, IBA
- BCCIP (BRCA2 and CDKN1A interacting protein): enables, IBA
- GSKIP (GSK3B interacting protein): enables, IBA
- PIK3R1 (phosphoinositide-3-kinase regulatory subunit 1): enables, IEA

Further genes annotated to more specific terms (259):
WDR81 CD40LG CCNJL CDK5R2 LAMTOR3 CCND2 TRIB1 CCNF SAV1 GCKR TOM1L1 CCL5 STRADB CCNY NOLC1 SPRED1 CNOT12 CALM3 BCL10 CCNK KAT2B CCNQ PPP2R5A HTRA2 RGCC
CCNB3 PRKAG2 PREX1 PIK3CA FAM20A F6ZX38 PARVA KIDINS220 MAPRE3 RAD50 CEP43 WNT11 NPM1 DBF4 PIK3R2 IBTK CDKN1B CCND1 AXIN1 PIK3R6 MOB2 TRIB3 CIMAP3 RAB13 DAZAP2
INKA1 INSR CNPPD1 FERMT2 INKA2 CDKN1C SAP30BP CAMK2N1 PRKD1 MAP2K1 GPRC5D ETAA1 ITSN1 MOB1A DGKQ GCN1 MOB3C NCK1 LOC114672614 CDKN2D A0A5F8A6W3 RPTOR PRR5L HYAL2 NEK9
CCNA1 LOC114674380 HBEGF CDK5R1 IGF2 PRR5 NRG1 RPLP1 VEGFA LOC700258 F7HJH1 MACROH2A1 MT3 CCNT1 TIGAR TREM2 PDE8A MAP3K20 CCDC88A MAP2K2 DAB2IP CALM2 INCA1 LOC709988 CAB39
CIT EGF PKIG PAK2 LTK ANKRD42 LOC701413 SPRY2 NBN DDX3X HSP90AB1 AKT1S1 RANBP2 TAB1 CCNG1 RHEBL1 ANKRD54 TGFB1 LOC713991 F7H478 CDKN1A GPRC5B MTCP1 SH3GLB1 MNAT1
SPRED2 CCNT2 PIK3R3 CAB39L CCNA2 CALM1 RAC2 HSPB1 DUS2 TPX2 PRKRIP1 CCNO NCKAP1L ATG13 AFAP1L2 PKIA CAMK2N2 CCNE2 SOCS1 SPDYA PTPRB PRKAR1A SOCS3 TTN SPRY3
PIK3R5 LOC114674388 EGFR DNAJC3 SAMD15 ITPRIP ALKAL2 ERCC6 AREG EREG DELE1 AGRN HSPA5 PKIB AJUBA SMCR8 CCNG2 MOB3B CCNB2 ANGPT4 A0A1D5QE29 ABL1 CSNK2B SH3BP5 GREM1
CDKN2C PRKAG1 PARP16 MOB3A RHEB MAP3K13 TCL1A CCNL2 CCNB1 CASP3 CCNI2 STRADA CCNI LOC704495 PARP8 ANKLE2 F7HNN5 WNK1 ERBB3 HEXIM1 WDR91 IRS2 A0A1D5Q913 LRP6 TCL1B
PRKCD SPRY1 MAP3K12 IQGAP1 MALT1 HTR2A STAP1 CCNYL1 ATG14 HEXIM2 DUSP22 PPEF2 CCNL1 TRIM27 QARS1 BTC PRKAR2A STK11 PKM SLC27A1 DEPTOR MBIP ALKAL1 CCNJ ALS2
CKS2 PAK1IP1 CCNH CCNC PIK3IP1 PRKAR1B F6SLK3 PRKAG3 LTF TGFBR2 PJA2 RACK1 RHOH RICTOR PREX2 PTPRC ADIPOQ CKS1B LOC715684 GPRC5C GRM5 CIB1 TOPBP1 GPRC5A EPO
SPRY4 CCND3 CCNE1 YWHAB MLST8 ALK DBF4B PRKAR2B APC
